GO term: fatty acyl-CoA hydrolase activity
Species: Rattus norvegicus
Database: Gene Ontology annotations
Description: Catalysis of the reaction: a fatty acyl-CoA + H2O = a fatty acid + CoA + H+.
Identifier: GO:0047617
Synonyms: acyl-CoA thioesterase activity; acyl-CoA thiolesterase activity
Parent terms: is a acyl-CoA hydrolase activity
Child terms with annotated genes: medium-chain fatty acyl-CoA hydrolase activity (9); long-chain fatty acyl-CoA hydrolase activity (22); very long-chain fatty acyl-CoA hydrolase activity (4); short-chain fatty acyl-CoA hydrolase activity (4)
Aspect: molecular function
Evidence codes: IBA biological aspect of ancestor; IDA direct assay; IEA electronic annotation; ISO sequence orthology; ISS sequence or structural similarity

Genes annotated directly (18):
- Abcd1 (ATP binding cassette subfamily D member 1): enables, ISS; ISO
- Abcd2 (ATP binding cassette subfamily D member 2): enables, ISS; IEA; ISO
- Abcd3 (ATP binding cassette subfamily D member 3): enables, ISS; IEA; ISO
- Acaa2 (acetyl-CoA acyltransferase 2): enables, IDA PMID:16476568; ISO
- Acnat2 (acyl-coenzyme A amino acid N-acyltransferase 2): enables, IBA
- Acot1 (acyl-CoA thioesterase 1): enables, IDA PMID:7906114; IDA PMID:9490035; IBA; ISO
- Acot11 (acyl-CoA thioesterase 11): enables, ISO
- Acot13 (acyl-CoA thioesterase 13): enables, IEA; IBA; ISO
- Acot2 (acyl-CoA thioesterase 2): enables, IDA PMID:9445388; IBA; ISO
- Acot3 (acyl-CoA thioesterase 3): enables, IBA; IEA; ISO
- Acot4 (acyl-CoA thioesterase 4): enables, IBA; IEA; ISO
- Acot5 (acyl-CoA thioesterase 5): enables, ISO
- Acot7 (acyl-CoA thioesterase 7): enables, IDA PMID:9125130; IEA
- Acot8 (acyl-CoA thioesterase 8): enables, IDA PMID:11785945; IEA; IBA; ISO
- Acot9 (acyl-CoA thioesterase 9): enables, IBA; IEA; ISO
- Acsbg2 (acyl-CoA synthetase bubblegum family member 2): enables, ISO
- Baat (bile acid CoA:amino acid N-acyltransferase): enables, IBA
- Ppt2 (palmitoyl-protein thioesterase 2): enables, ISS; ISO

Further genes annotated to more specific terms (13):
Acot12, Cln5, Desi1, Desi2, Hadha, Hibch, Hnf4a, Mblac2, Olah, Pla2g6, Ppt1, Them4, Them5
